Transcription factor: BATF3 (basic leucine zipper ATF-like transcription factor 3)
Species: Homo sapiens
Database: ChEA3 tissue library, liver
Content: genes co-expressed with the factor in samples of this tissue

Co-expressed genes (300):
HSPA5, HNRNPA1P27, MANF, PDIA4, HSP90B1, AFP, SPINK1, PLEKHH1, LGI4, FLRT3, CXCL17, DNAJB11, MYO3A, FYRD1, SLC1A3, CRELD1, RPRM, TSPYL2, AK4, PDIA3, NRDC, PDIA6, PGF, ZSCAN12P1, HERPUD1,
HYOU1, S100A13, RAB15, AC226119.4, GPC3, MOSPD1, CASK, GGTLC5P, RP11-420K14.1, COL4A6, PRSS46P, MS4A18, DUSP13B, ZG16, MAGED4B, ATP2A2, SPINT1, ZNF761, PKDCC, COL4A5, CRELD2, GGT3P, ZNF204P, TBC1D3K, RCBTB1,
HS6ST2, RFX6, MIA-RAB4B, TMEM50B, SEL1L, REEP1, LCN9, OFD1, HNRNPA1P64, F11R, GOLM1, LAMA1, TRPV6, DNAJC3, H2AP, P2RY6, GAS2L1P2, ANAPC4, TRNP1, EBF4, CLDN18, PWWP3B, OCLN, VN1R51P, DOCK3,
OTX2, ZNF165, TFCP2L1, ZDHHC9, DRAXINP1, NT5C2, RCC2P6, PRKCSH, ZNF558, OR8Q1P, BCORL1, MIS12, SSXP10, OOSP2, FGB, ESRP1, AC078899.3, DDIT3, SLC25A36, ZNF614, KCND1, AC013268.3, MSTO1, FLRT2, SMARCA1,
CH17-248H7.2, TMED9, CTD-2503O16.1, ZNF223, MAGED1, TCEAL9, RP11-134F2.8, CD3D, PRDX4, UBE2Q2, LL0XNC01-131B10.2, STX3, IHH, TOP3B, PARM1, NAP1L4P1, JADE3, CAPN12, FAM9A, FMOD, XXBAC-BPG111L9.8, HOOK3, BIN1, SIPA1L1, PTPRM,
CAPRIN2, ERP44, SCMH1, SYTL5, CACNA1F, ATP9A, KPNA3, C5, CEACAM19, ASXL1, LHFPL2, PVR, CALR, IGSF3, NEU1, NUCB1, ASRGL1, RAB17, ZMYM3, MRPL18, PDCL3P4, PGM3, TMEM164, C1QL2, XKRX,
TNFRSF10B, ALPK3, GANAB, FAM163A, SLC7A6, AKAP17A, GRIP1, SYT6, AC087762.1, RP11-417L14.1, DAGLA, CLSTN3, UNC93A, AFDN, NR0B1, GRIPAP1, BRICD5, KDM5C, ERP29, MOB3B, PACSIN2, GGTLC3, RP3-407E4.2, PDIA5, DNAJC2,
RP11-366M4.14, MSTO2P, ZNF211, TYRO3, NEDD4L, IL37, F2RL1, CBX3P6, OSBPL2, ZSCAN4, SRSF12, APBB1, PHF8, NECTIN2, PLXNA3, TCP1, ENPP7P11, LTK, TMEM41B, HAPLN3, STK39, HEPH, FAM174B, RP11-334L9.1, CPT1B,
FAM220CP, EPCAM, RP5-1187M17.10, OVOL2, ISX, TBL1X, CNOT11, SKP2, SERPINA7, ENTREP2, CTD-2331H12.5, SLC29A2, ARID3B, ZNF160, WASH6P, OTUD5, ZBTB40, MYRFL, CYMP, SURF4, ZRANB3, DDOST, RPS6KA3, GSTA8P, ALOX15B,
GFPT1, SALL4, CANX, NCAPD2P1, ZNF177, RPN2, ST8SIA2, OCRL, NUDT9, GGA3, TOP6BL, MIER3, SLC35A2, UBA1, PHF23, CAPN14, RGPD6, SLC9A6, UBQLN4, APLP2, VAT1, EDA, CCNJ, HMGB3P31, MERTK,
MFSD6L, SPSB1, ABCA7, STT3B, RGL3, IGF2BP2, TMEM31, PAPOLA, MST1, DUSP9, ZNF826P, MAP3K9, VSTM5, GSTA2, RFPL3, SLC9A7, CLDN6, STT3A, MOGS, NR6A1, KLB, MRPS6, FKBP11, PPP4R3A, MORF4L2,
CTAGE8, CNKSR1, ZNF195, MFGE8, PRDX1, GBF1, MAP3K15, RADX, EDA2R, TCAF1, IWS1, SOAT2, RAD51AP2, SOS1, TCF7L1, SMIM10L2A, RP11-560L11.1, MOV10, NHS, FLVCR1, FAM193B, THOC5, RRBP1, FZD5, PSEN1
